optic atrophy
Homo sapiens, Alliance of Genome Resources disease annotations

An optic nerve disease that is characterized the death of the retinal ganglion cell axons that comprise the optic nerve.

Identifier: DOID:5723
Synonyms: atrophy of optic disc
Parent terms: is a optic nerve disease; is a Atrophy
Child terms with annotated genes: deafness-dystonia-optic neuronopathy syndrome (3); infantile cerebellar-retinal degeneration (1); spastic ataxia (11); Warburg micro syndrome (4); SPOAN syndrome (1); mitochondrial DNA depletion syndrome 16B (1); Halperin-Birk syndrome (2); episodic mitochondrial myopathy with optic atrophy and reversible leukoencephalopathy (1); PEHO syndrome (2); X-linked mental retardation Gustavson type (1); childhood-onset dystonia with optic atrophy and basal ganglia abnormalities (1); 3-methylglutaconic aciduria type 3 (1); Behr syndrome (1); Hereditary Optic Atrophies (42)
Evidence codes: IAGP association of genotype and phenotype; IEA electronic annotation

Associated genes (5):
- FDXR (ferredoxin reductase): implicated via orthology, IEA based on ARH1 (Sce)
- RPL24 (ribosomal protein L24): implicated via orthology, IEA based on Rpl24 (Mmu)
- OPA1 (OPA1 mitochondrial dynamin like GTPase): implicated via orthology, IEA based on Opa1 (Dme), Opa1 (Mmu), opa1 (Dre) | implicated, IAGP PMID:16735988
- CASK (calcium/calmodulin dependent serine protein kinase): implicated, IAGP PMID:9722958
- WFS1 (wolframin ER transmembrane glycoprotein): implicated, IAGP PMID:23595122

Associated genes: implicated, IAGP (9):
BORCS8, MCAT, MECR, MIEF1, SDHA, SLC44A1, SNF8, SSBP1, TBCE

Further genes annotated to more specific terms (63):
CEP290, MT-ATP6, SEC31A, ANKFY1, TIMM8A, TIMM13, CHP1, NPHP1, MTPAP, ACO2, DNM1L, WDR19, OPA3, SEC31B, PRPS1L1, MT-ND4, COQ4, MT-ND6, PARL, IFT54, PRICKLE3, IQCB1, APOA4, MT-ND4L, SDCCAG8,
NPHP4, VAMP1, NR2F1, EPHX1, RAB3GAP2, SOD2, TMEM218, POLG2, PRPS1, MT-ND2, NKX6-2, TBC1D20, PRPSAP2, RDH12, MT-ND5, SACS, MT-ND1, YME1L1, TMEM126A, CISD2, RTN4IP1, AFG3L2, RBMX, TUBA4A, ZNHIT3,
KIF1C, PRPSAP1, TP53, RAB18, IGF1, RAB3GAP1, KLC2, MT-ND3, ANTXR1, TIMM8B, RPGRIP1, FDX2, MARS2
